Disease: hereditary spastic paraplegia 43
Species: Homo sapiens
Database: Rat Genome Database disease ontology annotations
Description: A hereditary spastic paraplegia that has material basis in mutation in the C19ORF12 gene on chromosome 19q12.
Identifier: DOID:0110795
Synonyms: autosomal recessive spastic paraplegia 43; autosomal recessive spastic paraplegia type 43; SPG43
Parent terms: is a autosomal recessive disease; is a hereditary spastic paraplegia
Evidence codes: IAGP association of genotype and phenotype

Genes annotated directly (1):
- C19orf12 (chromosome 19 open reading frame 12): IAGP from OMIM; IAGP from ClinVar PMID:17576681; IAGP from ClinVar PMID:18414213; 8 more
